Organism: Danio rerio
Source: Gene Ontology annotations
Aspect: biological process
Evidence codes: ISS sequence or structural similarity

Genes annotated directly (1):
- clstn3 (calsyntenin 3): involved in, ISS

GO term: negative regulation of excitatory synapse assembly
Any process that stops, prevents or reduces the frequency, rate or extent of excitatory synapse assembly.
Identifier: GO:1904890
Synonyms: down regulation of excitatory synapse assembly; down regulation of excitatory synapse formation; down-regulation of excitatory synapse assembly; down-regulation of excitatory synapse formation; downregulation of excitatory synapse assembly; downregulation of excitatory synapse formation
Parent terms: is a negative regulation of synapse assembly; is a regulation of excitatory synapse assembly
Regulates: negatively regulates excitatory synapse assembly
